Spermine tetrahydrochloride
Homo sapiens, DSigDB

Evidence: text mining of abstracts

Genes named with it (25):
- AK5 (adenylate kinase 5): PMID 21948094, 20817838, 24801154, 24801155, 21551327
- ATP8A2 (ATPase phospholipid transporting 8A2): PMID 21413765, 20655902, 21972069, 20012117, 23426506, 23656796
- AZIN1 (antizyme inhibitor 1): PMID 23022686, 21303766, 21303766, 21330782, 20462936, 22303665
- BBS9 (Bardet-Biedl syndrome 9): PMID 22129427, 24310492, 20137962, 24633404, 24310587, 20112049
- CASP3 (caspase 3): PMID 21044082, 20729713, 20729713, 22723264, 24189165
- CASR (calcium sensing receptor): PMID 23913765, 22940736, 21316341, 22310712, 22137362, 22137362
- CYCS (cytochrome c, somatic): PMID 23672105, 21565199, 22416652, 24620960, 21044082, 20121705
- EIF5 (eukaryotic translation initiation factor 5): PMID 20942800, 19828463, 23165208, 21861168, 21861168, 19949824
- IL6 (interleukin 6): PMID 20480833, 20480833, 21732531, 21747711, 21318888, 24595185
- MBTPS2 (membrane bound transcription factor peptidase, site 2): PMID 20692222, 21669038, 23345430, 20212040, 21814793, 20012117
- MCU (mitochondrial calcium uniporter): PMID 21671492, 24620960, 24510075, 23426506, 23540254, 23954597
- MPO (myeloperoxidase): PMID 20462936, 23796724, 23961102, 24095918, 23291654, 20681975
- REXO1L1P (REXO1 like 1, pseudogene): PMID 24767111, 20112049, 20200489, 23291654, 22153249, 20681975
- ROS1 (ROS proto-oncogene 1, receptor tyrosine kinase): PMID 23999645, 24112028, 23857253, 20200489, 22153249
- RSS: PMID 21628628, 21721258, 24734036, 21647366, 20137962, 22118620
- SHBG (sex hormone binding globulin): PMID 21324548, 23562795, 22738864, 20728229, 22794926, 22118615
- SLC25A16 (solute carrier family 25 member 16): PMID 21539789, 20363642, 21844681, 24252797, 19857911, 23219853
- SLC25A20 (solute carrier family 25 member 20): PMID 23076119, 23678652, 24510075, 23041538, 23031843, 24760782
- SLC25A21 (solute carrier family 25 member 21): PMID 20219382, 24013280, 20206537, 23165208, 23917584, 19956999
- SLC7A1 (solute carrier family 7 member 1): PMID 20577801, 24767111, 20112049, 20200489, 22247213, 24365592
- SMOX (spermine oxidase): PMID 22555547, 21796433, 20839014, 23449327, 20012116, 24550437
- SRM (spermidine synthase): PMID 21318891, 21809077, 21439092, 21330782, 20532909, 22445073
- SRMS (src-related kinase lacking C-terminal regulatory tyrosine and N-terminal myristylation sites): PMID 21861167, 24610711, 23056524, 22729051, 19859664
- TACR2 (tachykinin receptor 2): PMID 22888250, 23434419, 20937786, 20514439, 24854736
- TNF (tumor necrosis factor): PMID 19953099, 20480833, 20412874, 21237263, 23603994, 23603994
